EOMES 20176728 CHIPCHIP TROPHOBLASTSTEMCELLS MOUSE
Mus musculus (genes given as human orthologs), ChEA3, literature ChIP-seq library

Content: genes bound by the factor in one published ChIP-seq study

Putative targets (1426):
AARS2, ABCB6, ABCB8, ABCB9, ABCC4, ABCF2, ABCF3, ABCG2, ABHD14B, ABHD16A, ABHD2, ABHD4, ABHD6, ABLIM1, ABR, ABTB3, ACAD9, ACADM, ACOT1, ACP2, ACP3, ACP5, ACTG1, ACTR1A, ACTR2,
ACY3, ACYP1, ADAM15, ADAM19, ADAMTS5, ADH1A, ADM, ADORA1, AEBP2, AEN, AFF4, AFG2A, AFMID, AFTPH, AGER, AGRP, AHSA1, AIFM2, AJUBA, AKAP7, AKAP8, AKTIP, ALAD, ALG13, ALG14,
ALKBH2, ALKBH6, ALOX15, ALOXE3, AMACR, AMPD1, ANAPC13, ANAPC5, ANK3, ANKRD37, ANKRD50, ANKRD53, ANLN, ANO1, ANO10, ANP32B, ANP32E, ANXA2, AP1S1, APBA3, APBB2, APH1B, API5, APLP2, APOBR,
AQP4, ARCN1, ARF1, ARFGAP1, ARG1, ARHGAP12, ARHGAP17, ARHGAP18, ARHGAP28, ARHGDIA, ARHGEF18, ARHGEF3, ARID5B, ARIH1, ARL13B, ARL15, ARL4C, ARL6IP1, ARMC5, ARNT, ARPC5L, ARSI, ASAP1, ASB13, ASB8,
ASCC1, ASIC2, ASPHD2, ASTE1, ATE1, ATF2, ATF4, ATG12, ATG5, ATP1A1, ATP2B4, ATP5F1A, ATP5F1D, ATP5IF1, ATP5MC2, ATP5MC3, ATP5PB, ATP5PD, ATP6V0A1, ATP6V1E1, ATP8B1, ATRX, AVEN, B3GALNT2, B3GNT2,
B3GNT7, B4GALNT2, B4GALT1, B4GALT5, BAG1, BAG2, BBC3, BBS4, BCAR1, BCAR3, BCAS2, BCAS3, BCL10, BCL2L1, BET1, BET1L, BEX3, BHLHA15, BLNK, BLOC1S1, BMP1, BMP4, BMP8B, BMPR1A, BNIPL,
BRD1, BRD2, BRD4, BSPRY, BTBD7, BTBD9, BUD31, C1QTNF6, CAB39L, CABLES1, CACNA1C, CACYBP, CALCOCO1, CALD1, CALU, CAMK2D, CANX, CAPN15, CAPN2, CAPN7, CASC3, CASP8AP2, CASTOR3P, CBX2, CBX4,
CCDC117, CCDC12, CCDC122, CCDC126, CCDC25, CCDC28A, CCDC77, CCDC91, CCDC97, CCL20, CCL24, CCM2, CCN1, CCN2, CCND1, CCR1, CCT4, CD164, CD248, CD52, CD55, CD6, CD63, CD96, CDC42BPB,
CDC42EP3, CDC42SE2, CDC50B, CDC6, CDCA3, CDCA7, CDH1, CDK2AP1, CDK2AP2, CDKL3, CDKL4, CDKN1B, CEBPZ, CEMIP2, CENATAC, CENPQ, CERS2, CETN1, CGRRF1, CHCHD1, CHIC2, CHKB, CHMP4B, CHRM5, CHST1,
CITED2, CIZ1, CKAP4, CKS2, CLASRP, CLCN2, CLCN7, CLDN3, CLDN6, CLDN7, CLIC4, CLK2, CLK4, CLN5, CLRN1, CLTA, CLTC, CMA1, CMTM8, CNDP1, CNN3, CNNM4, CNOT10, CNOT4, CNOT6L,
CNOT9, CNR2, CNTNAP4, COG3, COL16A1, COL18A1, COMMD3, COP1, COPA, COPS5, COPS7A, COQ8A, CORO1C, CORO6, COX7A2, CPN1, CPNE3, CRADD, CREBL2, CRH, CRTC3, CS, CSDE1, CSF1R, CSN3,
CSNK1A1, CSRNP1, CSRP1, CSTF3, CTBP2, CTDP1, CTNNA1, CTNNAL1, CTPS1, CTR9, CTSB, CTSF, CTTNBP2NL, CUX2, CXADR, CXCR3, CYB5R3, CYFIP1, CYP2S1, CYSLTR1, DAB2, DAB2IP, DACT2, DAPK1, DCAF11,
DCAF5, DCAF7, DCAKD, DCLK1, DCLRE1B, DCUN1D1, DDAH1, DDB1, DDC, DDHD1, DDIT4, DDX19A, DDX39A, DDX59, DGKA, DHRS1, DHX35, DHX9, DIXDC1, DLC1, DLG1, DLGAP2, DLST, DMRTA2, DMTN,
DNAAF19, DNAJB12, DNAJC3, DNASE1L3, DOCK4, DOK2, DPP8, DPPA2, DSPP, DSTN, DTNBP1, DUS3L, DUSP11, DUSP12, DUSP13B, DUSP14, DUSP18, DUSP6, DUSP7, DUT, DYNC1LI1, ECHS1, ECT2, EDN1, EDN2,
EDNRA, EDNRB, EED, EEF1E1, EEF2, EFL1, EFNA4, EFNB2, EFS, EGR2, EHBP1, EIF1, EIF2A, EIF2AK3, EIF2AK4, EIF2B5, EIF2D, EIF2S2, EIF3F, EIF4EBP1, EIF4ENIF1, EIF4H, EIF6, ELF1, ELF5,
ELK3, ELMO2, ELMOD1, EMC4, ENC1, ENG, ENO1, ENPP7, ENTPD3, EOMES, EPCAM, EPHA2, EPHA4, EPHB1, EPHB3, EPHX3, ERBIN, ERCC1, ERH, ESM1, ESRP2, ETAA1, ETF1, ETNPPL, ETS2,
ETV4, EWSR1, EXOC5, EXOSC2, EXPH5, EXT1, EYA3, EZR, F11R, FABP5, FADS6, FAM3D, FBXL14, FBXL15, FBXL3, FBXO15, FBXO16, FBXO22, FBXO46, FCHO2, FDFT1, FDPS, FDXR, FEM1B, FERMT2,
FGFBP1, FGFR2, FGFR4, FHL2, FKBP14, FKBP4, FKRP, FMNL1, FMR1, FNBP1, FNDC5, FOLR1, FOXH1, FOXL2, FOXN3, FOXO3, FOXO4, FRS2, FSTL3, FTH1, FXYD1, FXYD6, FYN, G3BP1, G3BP2,
GABARAP, GABARAPL1, GABARAPL2, GABRG2, GADD45G, GADD45GIP1, GAK, GALNS, GALNT7, GAPVD1, GATA1, GATA3, GCLC, GCM2, GCNT2, GEMIN2, GGTA1P, GHRH, GIPC2, GJA5, GJB3, GLIS3, GLRX3, GNAL, GNAS,
GNB2, GNG7, GNG8, GNL3, GNL3L, GNPNAT1, GOLGA7, GOLM1, GORASP2, GOSR2, GPD2, GPR180, GPRC5B, GPRC5D, GPX1, GPX7, GRAMD1A, GRB2, GRHL2, GRHL3, GRIK4, GRK6, GRM8, GRPEL1, GRPEL2,
GSTCD, GSTT2, GTF2A1, GTF2E2, GTF2F2, GTPBP3, GTPBP6, GTPBP8, GUCA2A, GXYLT1, GYPA, H1-2, H2AC12, H2AZ1, H3-3A, H3C10, H4C2, H4C8, HADHB, HAND1, HBEGF, HBS1L, HDAC10, HDGF, HDHD5,
HELB, HELLS, HERC2, HERPUD2, HES1, HES7, HEXIM1, HIC2, HIF3A, HIPK1, HK2, HMBS, HNRNPA3, HNRNPAB, HNRNPD, HNRNPH1, HNRNPK, HNRNPLL, HNRNPM, HNRNPUL1, HOXA3, HOXB9, HOXD9, HP1BP3, HPS3,
HRH1, HS6ST3, HSD17B2, HSD3B1, HSP90AA1, HSP90B1, HSPA4, HSPA8, HSPB1, HSPBAP1, HTR1A, HTRA2, HUNK, HUS1, HYAL1, IARS2, ID1, ID2, ID4, IDH3A, IDO1, IER2, IGF2BP3, IGF2R, IGSF8,
IGSF9, IL10, IL13, IL17F, IL17RD, IL25, ILK, ING1, ING5, INPP1, INSIG2, INTS10, INTS4, INTS6, IP6K1, IQGAP1, IRAG2, IRAK2, IRF1, IRF8, IRX6, ITGAV, IVNS1ABP, JADE1, JAGN1,
JAKMIP1, JARID2, JMJD4, JMY, JTB, KAT6B, KAT7, KAT8, KATNAL1, KBTBD7, KCNJ2, KCNJ4, KCNK5, KCTD10, KCTD3, KCTD7, KCTD9, KDM1A, KDM2B, KEAP1, KIF11, KIF1B, KIF21A, KLC1, KLF5,
KLF6, KLF7, KLF9, KLHDC8A, KLHL2, KLHL21, KLK15, KNDC1, KPNA1, KPNA4, KPTN, KRABD3, KREMEN2, KRT19, KRT31, KRT9, KRTCAP2, KTN1, KY, L2HGDH, L3MBTL2, LACTB2, LAMC1, LARGE2, LASP1,
LBR, LDB1, LDLR, LEO1, LEPROT, LGALS3, LGALS8, LHX3, LHX8, LIG3, LIG4, LIMK2, LIN28A, LIPH, LITAF, LMBRD1, LMTK1, LNX2, LPP, LRIG3, LRP8, LRRC1, LRRC58, LRRC8A, LRRC8D,
LRRFIP1, LRRFIP2, LSM2, LY6E, LYN, LZTFL1, MADD, MAEA, MAFK, MAN1A2, MAN1C1, MAN2B1, MAP1LC3B, MAP2K3, MAP2K6, MAP3K1, MAP3K14, MAP4K4, MAPK6, MAPKBP1, MARCHF10, MARCKS, MARVELD3, MAT2A, MATR3,
MAX, MBD3L1, MBD4, MBNL2, MBP, MBTPS1, MCL1, MCM4, MCM9, MDFIC, MDM2, MDM4, MED24, MED8, MEIS1, METAP1, METTL8, MFGE8, MFN2, MGAT1, MGAT4A, MGAT5, MGRN1, MICAL3, MICU1,
MID1, MINPP1, MKLN1, MKRN1, MLANA, MLLT3, MLLT6, MLXIPL, MMP9, MOB3B, MORC4, MOV10, MPDU1, MPZ, MRAS, MRPL14, MRPL23, MRPL33, MRPL45, MRPL48, MRPS15, MRPS6, MS4A2, MSH2, MSI2,
MSRA, MSRB3, MTARC2, MTCH2, MTERF4, MTHFSD, MTIF2, MTMR12, MTMR2, MYC, MYCN, MYLIP, MYNN, MYO1B, MYO1D, MYOZ1, N4BP2, NAB2, NAGS, NANS, NAP1L1, NAT10, NCDN, NCOA2, NCOA5,
NDC80, NDEL1, NDFIP2, NDUFA9, NDUFC2, NECAP1, NECTIN2, NEDD4, NEDD4L, NEFL, NEK2, NEMF, NF1, NFASC, NFAT5, NFATC1, NFE2L2, NFIL3, NFX1, NGEF, NHERF2, NHSL1, NIPAL3, NIPBL, NKX6-2,
NLGN1, NLGN2, NOCT, NOL11, NOL6, NOTCH1, NOTCH2, NOTCH3, NPAS2, NPM2, NPPB, NPR1, NR2F1, NR2F2, NR4A1, NR5A1, NR6A1, NRARP, NRBP2, NRF1, NRSN1, NSFL1C, NSMAF, NT5C1B, NTN4,
NUAK1, NUAK2, NUB1, NUDT2, NUP153, NUP155, NUP50, NUP58, NXF1, ODC1, OGT, ORAI1, ORAI3, ORC3, ORC5, ORM1, ORMDL3, OSBPL3, OTUD5, OTUD7B, OVCA2, P2RX4, P2RX7, PABPN1, PACS1,
PAICS, PARD6B, PARP1, PATJ, PAWR, PAX1, PAX6, PCBP1, PCCB, PCDH1, PCGF5, PCMTD1, PCOLCE, PCSK1N, PCSK9, PCYOX1L, PDCD6, PDLIM2, PELI3, PERP, PEX1, PEX5, PFKFB2, PFN2, PGAM5,
PGRMC1, PGS1, PHACTR3, PHB1, PHC1, PHF12, PHF7, PIAS3, PICALM, PIGW, PIK3C2A, PIK3CB, PIKFYVE, PIM1, PINK1, PIP4K2B, PIP4K2C, PIP4P1, PKD2L2, PKIG, PKN2, PLA2G12B, PLAUR, PLCD1, PLCD3,
PLCG2, PLCH2, PLCXD1, PLD5, PLEKHA2, PLEKHB1, PLEKHG3, PLEKHG5, PLEKHM1, PLIN2, PLIN3, PLK2, PLOD1, PLP2, PLPP3, PNKD, PNMA1, PNPLA7, POC1A, PODXL, POLD3, POLG, POLH, POLR1F, POLR2K,
POLR3K, POU3F1, POU6F1, PPARD, PPEF2, PPIL3, PPL, PPM1G, PPP1CB, PPP1R10, PPP1R11, PPP1R14A, PPP1R9A, PPP1R9B, PPP2CA, PPP3R2, PPP6R2, PRCP, PRDX3, PRKAB1, PRLR, PRMT2, PRND, PRNP, PROK2,
PRPF3, PRPF4, PRRG4, PRSS23, PRSS30P, PSAP, PSMA1, PSMB2, PSMB3, PSMB6, PSMB7, PSMC1, PSMD12, PSMD7, PSME3, PSMG1, PSMG2, PTBP3, PTCH1, PTGES3, PTGR3, PTH1R, PTP4A1, PTPN13, PTPN21,
PTPN3, PTPRG, PTPRT, PTTG1, PUM2, PURA, PWP1, PYM1, QTRT2, RAB17, RAB18, RAB21, RAB30, RAB31, RAB36, RAB7A, RABEP2, RABEPK, RAC1, RACK1, RAD17, RAD18, RAD21, RAD51D, RAD9B,
RAI14, RAMP3, RAN, RANBP9, RAP1A, RAP2A, RASEF, RASL11A, RASSF1, RB1, RBFOX2, RBM12, RBM14, RBM39, RBM4, RBM41, RBMS1, RBPJ, RCAN3, RCC1, RCL1, REEP3, REL, RELT, RFFL,
RFNG, RFTN1, RFX3, RGL1, RGS16, RGS3, RGS7BP, RGS8, RHOA, RHOBTB2, RHOF, RIF1, RIMS2, RIPPLY3, RLIM, RMND5B, RNASE4, RNASEH2B, RND1, RNF103, RNF128, RNF149, RNF167, RNF24, RNF41,
RNPEP, RNPEPL1, RORA, RPL14, RPL15, RPL31, RPL32, RPL37, RPL39, RPLP1, RPP40, RPS12, RPS27, RPS6, RPS6KA2, RPSA, RREB1, RRM2, RTKN, RTN2, RTN4IP1, RUNDC3A, RUNX1, RUSC2, RYBP,
S100A10, S1PR2, SALL3, SAMD8, SBDS, SC5D, SCAF11, SCARA5, SCARB2, SCMH1, SDC4, SDF2, SDR16C5, SEC14L1, SEC23A, SEC62, SECISBP2, SEMA4G, SEMA6A, SERPINB2, SERTAD2, SESN2, SF3B1, SF3B3, SF3B5,
SFMBT2, SFTPD, SFXN3, SGMS1, SGPL1, SGSM3, SH2B1, SH3BP4, SH3BP5L, SH3PXD2B, SH3RF2, SHC1, SHMT1, SINHCAF, SIVA1, SKIL, SKP1, SLC10A6, SLC12A4, SLC14A2, SLC16A1, SLC16A11, SLC19A2, SLC1A3, SLC22A17,
SLC22A5, SLC23A2, SLC25A11, SLC25A12, SLC25A20, SLC25A23, SLC25A28, SLC25A39, SLC25A42, SLC25A5, SLC26A11, SLC26A2, SLC28A3, SLC29A2, SLC29A3, SLC2A1, SLC2A3, SLC30A4, SLC30A6, SLC35A3, SLC38A1, SLC38A4, SLC39A4, SLC3A2, SLC40A1,
SLC44A3, SLC45A3, SLC52A1, SLC7A1, SLC7A2, SLC7A7, SLMAP, SLPI, SLTM, SLX4, SMAD3, SMAD4, SMAD5, SMAD6, SMAD7, SMAP1, SMAP2, SMARCA5, SMARCAL1, SMARCC1, SMC3, SMC4, SMC5, SMG7, SMNDC1,
SMTN, SMUG1, SMURF1, SMURF2, SNAI3, SNAPC3, SNRK, SNRPA, SNRPD2, SNRPG, SNX10, SNX24, SNX3, SNX9, SOD1, SORL1, SOX13, SOX21, SP4, SPAG9, SPARC, SPATA1, SPATS2, SPECC1, SPINT2,
SPOCK3, SPOP, SPPL3, SPRED1, SPRED2, SPRY2, SPSB2, SRC, SREBF2, SRF, SRRM1, SRSF2, SRSF3, SSB, SSBP3, ST7L, ST8SIA1, STAMBP, STARD10, STARD13, STAT3, STC2, STK3, STK38, STK4,
STN1, STOX2, STT3B, STYK1, SUCLG1, SUGT1, SULF2, SUMO3, SUPT16H, SUPT5H, SUPV3L1, SURF1, SV2B, SYCE2, SYT3, SYTL2, TAAR9, TACC1, TACC2, TACSTD2, TAGLN2, TALDO1, TANC1, TARDBP, TAS1R1,
TATDN2, TBC1D13, TBCE, TBL1XR1, TBPL1, TBX20, TBXA2R, TCF20, TDRD1, TEAD1, TEAD4, TERT, TES, TFDP1, TFIP11, TGFBR3, TIMM10B, TIMM23, TIPARP, TJP2, TK2, TLE3, TM4SF20, TM9SF1, TM9SF2,
TMBIM4, TMCC2, TMCC3, TMED1, TMED10, TMED5, TMEM101, TMEM102, TMEM115, TMEM123, TMEM126A, TMEM145, TMEM161B, TMEM165, TMEM17, TMEM37, TMEM40, TMEM41B, TMEM43, TMEM59, TMEM65, TMEM80, TMPO, TNC, TNFAIP1,
TNFAIP3, TNIP1, TNNT2, TNPO1, TPD52, TPD52L2, TPH1, TPP2, TPRA1, TPT1, TPTE2, TRABD, TRIB2, TRIM11, TRIM7, TRIOBP, TRIP10, TRMT10A, TRMT10B, TRPC4AP, TRPM1, TRPM4, TSC22D1, TSG101, TSKU,
TSPAN14, TSPAN5, TSPAN9, TSSK1A, TTC14, TTC5, TTF1, TTLL12, TUBA3C, TUFT1, TWF2, TXNDC12, TXNIP, TXNL1, TXNRD1, UACA, UBC, UBE2M, UBLCP1, UBR2, UBXN2A, UCK2, ULK2, UNC5B, UNK,
UPK3B, USP10, USP12, USP22, USP27X, USP28, USP47, USP49, USP53, UTP4, UTS2R, VAMP2, VANGL1, VAV1, VCL, VCP, VDAC3, VDR, VEZF1, VEZT, VMP1, VPS37B, VPS37C, WAPL, WDR4,
WDR45, WEE1, WIF1, WIPI1, WNT7A, WSB1, WSB2, WTAP, WTIP, WWC1, WWC2, XBP1, XPO1, XRCC4, YIF1A, YIF1B, YLPM1, YWHAB, YWHAG, YWHAZ, ZBTB37, ZC3H14, ZC3H8, ZCCHC7, ZDHHC17,
ZDHHC20, ZFAND1, ZFAND5, ZFAT, ZFHX3, ZFP28, ZFP36, ZFP36L1, ZFP42, ZFP90, ZFP91, ZFPM1, ZFYVE1, ZFYVE19, ZIC2, ZIC3, ZIC5, ZMIZ1, ZMIZ2, ZNF148, ZNF250, ZNF280D, ZPBP2, ZRANB1, ZSCAN22,
ZWINT
